# cellular response to platelet-derived growth factor stimulus

Organism: Mus musculus
Source: Gene Ontology annotations
Aspect: biological process
Evidence codes: IDA direct assay; IEA electronic annotation; IMP mutant phenotype; ISO sequence orthology; ISS sequence or structural similarity; TAS traceable author statement

Any process that results in a change in state or activity of a cell (in terms of movement, secretion, enzyme production, gene expression, etc.) as a result of a platelet-derived growth factor stimulus.

Genes annotated directly (15):
- Coro1b (coronin, actin binding protein 1B): involved in, ISO; IEA
- Fyn (Fyn proto-oncogene, Src family tyrosine kinase): acts upstream of or within, IDA PMID:17623777
- Has2 (hyaluronan synthase 2): involved in, IEA; ISO
- Hyal1 (hyaluronoglucosaminidase 1): involved in, ISS; IEA; ISO
- Iqgap1 (IQ motif containing GTPase activating protein 1): involved in, IMP PMID:17563371
- Itgb3 (integrin beta 3): acts upstream of or within, IMP PMID:22984613
- Mars1 (methionine-tRNA synthetase 1): involved in, IEA; ISO
- Mtss2 (MTSS I-BAR domain containing 2): involved in, IEA; ISO
- Pdgfb (platelet derived growth factor subunit B): involved in, IDA (occurs in smooth muscle cell of the pulmonary artery) PMID:28867608; ISO
- Pparg (peroxisome proliferator activated receptor gamma): involved in, IMP (occurs in thoracic aorta; occurs in vascular associated smooth muscle cell) PMID:21880694
- Snai2 (snail family zinc finger 2): involved in, TAS PMID:18663143
- Src (src proto-oncogene, non-receptor tyrosine kinase): acts upstream of or within, IDA PMID:17623777 | involved in, IEA
- Syap1 (synapse associated protein 1): involved in, ISS; IEA; ISO
- Tlr4 (toll-like receptor 4): involved in, IMP (occurs in thoracic aorta; occurs in vascular associated smooth muscle cell) PMID:21880694
- Yes1 (YES proto-oncogene 1, Src family tyrosine kinase): acts upstream of or within, IDA PMID:17623777

Genes annotated directly: involved in, ISO (6):
Rasa1 Has1 Atp7a Akt1 Arpc2 Prkce

Genes annotated directly: involved in, IEA (15):
Hsp90aa1, Ccl2, Pdgfd, Creb1, Pdgfrb, Errfi1, Cbl, Rdx, Ccna2, Spon2, Smad3, Pdgfrl, Tgfb1, Ptpn1, Hdac1

Identifier: GO:0036120
Synonyms: cellular response to PDGF stimulus
Parent terms: is a response to platelet-derived growth factor; is a cellular response to growth factor stimulus
